Gene set: Medication simvastatin 20003 1140861958
Species: Homo sapiens
Database: Enrichr library UK Biobank GWAS v1
Set type: genes mapped to variants associated with a trait
Resource: https://www.ukbiobank.ac.uk/tag/gwas/

Genes (40):
KPNB1 HLA-DRB5 OPRL1 HLA-DQA1 PCSK9 FURIN GCKR FUT2 B4GALNT2 LDLR APOB TM6SF2 IL20RB HMGCR SNHG32 TRIM5 CHRDL1 APOE TENT5B LPL TOP1 FGF5 NAT2 DOCK7 ABCG8
BUD13 ZPR1 MAFB HPR USP1 SURF6 CDKN2B LPA TRPS1 TRIB1 TCF7L2 CELSR2 FTO NOS3 PPP1R21
